uridine metabolic process (GO:0046108)
Mus musculus, miEAA, GO Annotations indirect mature

microRNAs (1):
- mmu-miR-124-3p
